# ZNF766 (zinc finger protein 766)

Organism: Homo sapiens
Source: ChEA3, ARCHS4 co-expression library
Content: the 300 genes whose expression follows the factor's most closely across public RNA-seq samples

Co-expressed genes (300):
SLF1 CA5A ZBTB8B FAM221A ZNF556 ZNF506 SLC35E3 ZNF793 GEMIN6 ZBTB8A MR1 NPFFR1 TSLIG3C RPS6KA5 HERC2P8 ZNF850 ZNF554 HERC2P5 ZNF713 TRIM72 TCF23 TLCD2 NMNAT1 TCEANC2 MPV17L
PKD1L2 HCAR1 ZNF891 ACBD7 MORN3 AP4S1 KIR3DX1 ZNF445 C5AR2 TRIM73 GTF2IRD2 PSPN ZNF665 ZNF70 LRRC57 ZNF716 MCF2L2 TMEM192 SLC9A4 TMEM266 OR7D2 CCDC122 ZNF383 ORC4 METTL21A
ZNF320 ZNF8 ZNF774 ZNF785 DAND5 HINFP SH2D3A OPA3 ZNF431 IZUMO2 EBPL GANAB ZNF26 CNR2 PCDHA4 ORC6 PGBD4 XKR9 ATP1A4 U2AF2 CNKSR3 AP1M1 ZKSCAN3 MRPS17P1 BCAS4
RBM22P2 DAPK2 SLC25A16 OPHN1 P2RX5-TAX1BP3 ZNF674 CATSPERG PCDHGA6 ATXN7L3 TERB1 FAM227A RASGRP3 ZNF382 MTO1 CCNB3P1 TSPAN10 KIF6 SPIRE2 RILPL1 GABPB2 PDE4C XPNPEP3 PEX26 CLN3 HELB
PCDHB1 NSRP1 OLA1P3 RHBG ZBTB25 OLA1P2 OR7E94P SPACA6 TMEM105 METTL2B USHBP1 RNFT2 WTIP ZNF726 SPATA6L MGAT4C NUGGC LINC02210 MPLKIP SCLY ADAMTS4 HNRNPA1P54 SZRD1 CYSLTR1 MTCO1P56
PPP5D1P ZDHHC24 APH1A NFE2L1 KCTD19 AGO3 ZBTB3 MTFMT NMTRS-TGA3-1 IGHD1-1 IGHD1-14 IGHD1-20 IGHD1-26 IGHD1-7 IGHD1OR15-1A IGHD1OR15-1B IGHD2-21 IGHD4-11 IGHD4-17 IGHD4-23 IGHD4-4 IGHD4OR15-4A IGHD4OR15-4B IGHD5-12 IGHD5-18
IGHD5-24 IGHD5-5 IGHD5OR15-5A IGHD5OR15-5B IGHD6-13 IGHD6-19 IGHD6-25 IGHD6-6 IGHD7-27 IGHVIII-22-2 TRBD1 TRDD1 TRDD2 TRDD3 TRIM60P10Y ELOCP4 CFAP74 ZNF829 IGHD3OR15-3A IGHD3OR15-3B LRRD1 PRPF19 TSPY21P LEF1 ELOCP13
BAG6 IFT22 KRTAP5-14P MTND3P3 ISY1-RAB43 MTND4P30 YWHAEP2 SPC25 BLTP2 RDH13 TSPY16P PLEKHD1 RPAIN FBXO48 FBXL20 UPF1 ZNF283 ZNF101 IHO1 IGHD2OR15-2A IGHD2OR15-2B CMC2 SCIMP CCDC150 RPL7P52
SPRYD4 SLC26A8 EIF4G1 ZNF791 SLC14A2 ZNF844 ZNF843 ELOCP9 USP8 CDY8P NUCB1 MOGAT3 ARF3 DHODH ZNF490 PRR19 GNB1 ZNF557 TRPV1 LRCH3 PRRC2A KPNA5 ELOCP33 SEC61A1 NACC1
IDO2 LRRC36 MED15P9 KCNG4 SPINK9 PCSK7 MINK1 PCDHA9 PTGR2 HDGF C2CD3 RAB35 NANOG DMC1 MOGS PDCD6IPP2 TRAF7 MTND3P20 SDF4 ZNF273 CEACAM22P LRRC59 SLC27A5 BNIP3P37 ADAMTSL3
FAM120A ZNF99 NEK5 NELFB RAD51D TOGARAM2 ABCC9 RPS6P20 DISP2 HYKK WDPCP LRTOMT NOP9 CHMP4B SHISA9 EFCAB11 HDLBP INPPL1 SMG5 CAPNS1 PLA2G4C USP5 CYP27C1 ARMC10 TAOK2
ADGRD2 PRKCSH FLII AMD1P4 SLC28A2 FAAP24 PDZD7 ASB3 RPP14 NDUFV3 TRAPPC2 P4HB L2HGDH MGAT4B PAAF1 FAM168B MANSC1 DLEU1 MARVELD3 SLC36A2 CDC42BPB DMAC2L TMEM213 SCAND2P HYPK
